GO0050965 detection of temperature stimulus involved in sensory perception of pain
Rattus norvegicus, miEAA, miRWalk GO mature

microRNAs (3):
rno-miR-150-5p rno-miR-290 rno-miR-342-3p
